Disease: Hereditary bundle branch system defect
Species: Homo sapiens
Database: DisGeNET, curated associations
UMLS: C1879286
Class: Disease or Syndrome

Associated genes (4):
- SCN5A (sodium voltage-gated channel alpha subunit 5): score 0.98; CTD, GENOMICS_ENGLAND, ORPHANET, UNIPROT; 10 papers
- TRPM4 (transient receptor potential cation channel subfamily M member 4): score 0.33; ORPHANET; 2 papers
- NKX2-5 (NK2 homeobox 5): score 0.30; ORPHANET; 1 papers
- SCN1B (sodium voltage-gated channel beta subunit 1): score 0.30; ORPHANET; 1 papers
